Organism: Homo sapiens
Source: ChEA3 tissue library, muscle
Content: genes co-expressed with the factor in samples of this tissue

Co-expressed genes (300):
KRI1, DCAF1, MTMR14, ZFP91-CNTF, MACO1, YJU2, THOC5, ABLIM2, ZNF343, RRP12, NHEJ1, WHAMM, CDK5RAP1, PPAN, ELP3, EIF4G1, ZNF335, DDX23, KAT5, IMP4, ILKAP, ANKRD27, ECPAS, CRACDL, TRIP10,
SGF29, RAD23A, CCDC47, DMAP1, TJAP1, ATP5MF-PTCD1, YBX3, SAFB2, MYH14, MRPS22, SH3GL1P3, BLVRB, NRF1, TERF2, DDX54, RP11-468E2.4, DHX38, NOM1, DEPDC5, MUTYH, THRAP3, AURKC, ING5, OPTN, IFT54,
NFKBIB, ACTR5, SUMO2P6, MTF1, BANF1P3, FXR2, PNPLA7, MAP7D1, DRC4, GMPR, LSG1, RP11-343C2.11, ZBTB17, CAST, RBM19, MTIF2, KAT14, PNPO, JMJD6, RASAL3, DROSHA, RNF123, MORC2, CAMK2B, TUT1,
DNAJB12, TRIM63, TSC1, TACC2, PSMD12, VDAC1, SUMO2P1, DTX2P1, RPTOR, DNAJA3, SAFB, RP11-181C21.4, TFEB, SLC9A8, LENG1, PKMP5, PACSIN3, CCDC9, TNFRSF8, SYTL3, RUFY1, UPF2, ZNF143, TOM1, AC073109.2,
RP11-793H13.10, MYF6, CLTCL1, ABCB7, SECISBP2, POLR3E, HEXIM2, RP11-548K23.11, BDP1P, TPM3P7, PUS7, DNTTIP1, NUP88, RP3-369A17.6, NT5C3AP1, UTP15, TRAPPC12, RP11-497J7.2, TYROBP, SUGP1, ELL, GAL3ST1, CBLL1, RP11-111F16.2, EIF2B4,
PGAM1P6, NOSTRIN, TXNRD3, FHL3, PLB1, EIF2B3, PMF1-BGLAP, MID1IP1, RTN2, SPAG7, CD79B, TSNARE1, KAT8, FCN3, ZHX1-C8orf76, RAD9A, PABPC1P2, USP16, DNAJC17, AC008074.1, NDUFV2, ZFP2, CFAP61, HLA-DOB, PRPF6,
CLK1, ZAP70, ARRDC2, C19orf47, EIF2B5, EEPD1, RBM17, MAST2, RPS10-NUDT3, CALCOCO2, TBX15, PPP6R2, RYR1, FHOD1, NFIC, PARP6, AC002985.3, PSMD14, TNNT1, SRSF5, COX20P1, GIGYF2, ZNF212, ABCF3, GNL3L,
NF1P11, CLASRP, RP11-514O12.4, PGAM1P12, DCAF6, INO80, STAT5B, CENPP, FBXO31, MYBBP1A, ADCY2, TYW2, NOP14, EXOSC3P1, YY1AP1, SNURF, IFRD2, PKMP1, SHMT1, PGAM4, SFSWAP, TCEA3, TSR1, PRPF40B, TXNL4A,
LDHAP4, PRRG2, CSDE1, EIF3A, RPUSD4, RAF1, DHX37, ANAPC15, RP11-490H24.5, NFU1, MRPS15, CEP63, UBE4B, KB-67B5.12, SPTBN4, CENATAC, EMG1, COX7A1, PTCD1, CCDC124, ALKBH3, U2AF1L4, CLUH, IRAK2, CSTF2T,
ATG16L1, NFRKB, TIMM50, ATL2, RP11-447L10.1, BAG3, RNF31, GPHN, TOR1AIP1, RORC, RSL24D1P1, RP11-152F13.10, PCF11, CHRNB1, HTATSF1P2, P2RY2, LGI4, AC019097.7, SLC2A4, ALDH1L1, CC2D1B, PARD6A, TUBGCP5, DPRXP5, TIMM44,
EIF1, HNRNPA1P71, RP11-364P2.2, SPDYA, CEBPZ, SNHG28, HECTD3, WDR74, WDR70, WDR37, EYA4, GEMIN5, KEAP1, LRRFIP2, PRELID3BP1, RNF135, POLRMT, RP11-51L5.5, RNF214, NAT10, SLC2A3P4, AC067945.3, PER1, KIF1C, ZBTB43,
VCP, EXOSC3, LARP4B, HERC3, SLC25A33, PNRC2P1, PGPEP1L, SCN4A, TNNI2, RP11-601I15.1, KANK3, ABCF2, POLM, DPH2, VDAC1P4, SOX13, NAP1L4P3, PRDM10, RP11-474G23.1, ZNF76, FAF1, MOB3C, NOC4L, RNF220, DGKZ

Transcription factor: AKAP8 (A-kinase anchoring protein 8)
